Organism: Mus musculus
Source: Gene Ontology annotations
Aspect: molecular function
Evidence codes: IBA biological aspect of ancestor; IDA direct assay; IEA electronic annotation; ISO sequence orthology; ISS sequence or structural similarity; TAS traceable author statement

Genes annotated directly (14):
- Styxl2: enables, IEA; IBA
- Epm2a (epilepsy, progressive myoclonic epilepsy, type 2 gene alpha): enables, TAS PMID:12019206
- Dusp13b (dual specificity phosphatase 13B): enables, IDA PMID:11432789; IEA; IBA
- Dusp19 (dual specificity phosphatase 19): enables, IDA PMID:11432789; IEA; ISO
- Mtmr3 (myotubularin related protein 3): enables, ISO
- Dusp3 (dual specificity phosphatase 3 (vaccinia virus phosphatase VH1-related)): enables, IDA PMID:11432789; IEA; IBA; ISO
- Dusp23 (dual specificity phosphatase 23): enables, IBA; IEA; ISO
- Dusp18 (dual specificity phosphatase 18): enables, ISS; IEA; ISO
- Dusp12 (dual specificity phosphatase 12): enables, IDA PMID:11432789; IEA; IBA; ISS PMID:11130991
- Dusp29 (dual specificity phosphatase 29): enables, IEA; ISS; IBA; ISO
- Dusp22 (dual specificity phosphatase 22): enables, IEA; ISO; ISO PMID:12138158
- Dusp26 (dual specificity phosphatase 26): enables, IEA; IBA
- Dusp6 (dual specificity phosphatase 6): enables, ISO; IEA
- Eya3 (EYA transcriptional coactivator and phosphatase 3): enables, IDA PMID:14628042

Genes annotated directly: enables, IEA; ISO (4):
Dusp1, Ppm1f, Dusp15, Dusp5

Genes annotated directly: enables, IEA (4):
Dusp13a Dusp16 Dusp9 Ptprz1

Further genes annotated to more specific terms (7):
- Dusp10 (dual specificity phosphatase 10)
- Dusp14 (dual specificity phosphatase 14)
- Dusp2 (dual specificity phosphatase 2)
- Dusp21 (dual specificity phosphatase 21)
- Dusp4 (dual specificity phosphatase 4)
- Dusp7 (dual specificity phosphatase 7)
- Dusp8 (dual specificity phosphatase 8)

GO term: protein tyrosine/serine/threonine phosphatase activity
Catalysis of the reactions: protein serine + H2O = protein serine + phosphate; protein threonine phosphate + H2O = protein threonine + phosphate; and protein tyrosine phosphate + H2O = protein tyrosine + phosphate.
Identifier: GO:0008138
Parent terms: is a phosphoprotein phosphatase activity
Child terms with annotated genes: JUN kinase phosphatase activity (1); MAP kinase tyrosine/serine/threonine phosphatase activity (13)
